Organism: Homo sapiens
Source: BloodGen3 blood transcription modules
Method: co-expression across 16 blood transcriptome conditions

Genes (47):
HS.131087, HS.143018, HS.184721, HS.193767, HS.22689, HS.352677, HS.370503, HS.443185, HS.540965, HS.545935, HS.549989, HS.550293, HS.551143, HS.570343, HS.574671, LOC650128, CAPN15, LOC653158, CROCCP2, POM121L8P, RAD51, LOC728653, FRMD6-AS1, PRO0628, ERGIC1, POGZ, CES2, ANKRD44, LOC402176, ZNF93, MIR3667HG, MIA2, LOC158301, ABHD18, ANKFY1, PPM1B, RBM3, KIAA0492, LOC650546,
GSDMB, LOC440345, ANP32A-IT1, LOC284757, SNX29P2, RNF213, TFAP2A, FLJ12078

Module: M13.20 Cell cycle
Module aggregate: A29
